Cloudy cornea
Homo sapiens, Enrichr library DisGeNET

Set type: genes associated with a disease
Resource: https://www.disgenet.org

Genes (40):
- ABCA1 (ATP binding cassette subfamily A member 1)
- AIRE (autoimmune regulator)
- ARSB (arylsulfatase B)
- B4GAT1 (beta-1,4-glucuronyltransferase 1)
- CTSA (cathepsin A)
- ELP4 (elongator acetyltransferase complex subunit 4)
- ERCC6 (ERCC excision repair 6, chromatin remodeling factor)
- ERCC8 (ERCC excision repair 8, CSA ubiquitin ligase complex subunit)
- ESCO2 (establishment of sister chromatid cohesion N-acetyltransferase 2)
- FOXE3 (forkhead box E3)
- GALNS (galactosamine (N-acetyl)-6-sulfatase)
- GBA1 (glucosylceramidase beta 1)
- GLB1 (galactosidase beta 1)
- GNPTAB (N-acetylglucosamine-1-phosphate transferase subunits alpha and beta)
- GNPTG (N-acetylglucosamine-1-phosphate transferase subunit gamma)
- IDUA (alpha-L-iduronidase)
- LCAT (lecithin-cholesterol acyltransferase)
- LIFR (LIF receptor subunit alpha)
- MBTPS2 (membrane bound transcription factor peptidase, site 2)
- MCOLN1 (mucolipin TRP cation channel 1)
- NAGA (alpha-N-acetylgalactosaminidase)
- NDP (norrin cystine knot growth factor NDP)
- NTRK1 (neurotrophic receptor tyrosine kinase 1)
- PAX6 (paired box 6)
- PEX1 (peroxisomal biogenesis factor 1)
- PEX2 (peroxisomal biogenesis factor 2)
- PEX5 (peroxisomal biogenesis factor 5)
- PITX3 (paired like homeodomain 3)
- POLA1 (DNA polymerase alpha 1, catalytic subunit)
- POMGNT1 (protein O-linked mannose N-acetylglucosaminyltransferase 1 (beta 1,2-))
- RAB23 (RAB23, member RAS oncogene family)
- SC5D (sterol-C5-desaturase)
- SLC4A11 (solute carrier family 4 member 11)
- SMARCAL1 (SNF2 related chromatin remodeling annealing helicase 1)
- STS (steroid sulfatase)
- TGFBI (transforming growth factor beta induced)
- TRAPPC2 (trafficking protein particle complex subunit 2)
- WDR73 (WD repeat domain 73)
- WT1 (WT1 transcription factor)
- ZNF592 (zinc finger protein 592)
